Organism: Homo sapiens
Source: Enrichr library DisGeNET
Set type: genes associated with a disease
Resource: https://www.disgenet.org

Genes (14):
- ACVRL1 (activin A receptor like type 1)
- ADAM17 (ADAM metallopeptidase domain 17)
- APC (APC regulator of Wnt signaling pathway)
- AVP (arginine vasopressin)
- CSF2 (colony stimulating factor 2)
- ENG (endoglin)
- HPS1 (HPS1 biogenesis of lysosomal organelles complex 3 subunit 1)
- IL10RA (interleukin 10 receptor subunit alpha)
- LTF (lactotransferrin)
- PTEN (phosphatase and tensin homolog)
- SMAD4 (SMAD family member 4)
- TTC7A (tetratricopeptide repeat domain 7A)
- WAS (WASP actin nucleation promoting factor)
- WIPF1 (WAS/WASL interacting protein family member 1)

Gene list: Hematochezia
